# MYELOMA HY SUBGROUP UP

Organism: Homo sapiens
Source: SignatureDB (Staudt laboratory)

Genes (47):
AMIGO2, ATP5MG, VPS51, TRABD2A, CCDC85A, CCR5, CCRL2, CDV3, CNTN5, CSNK1G3, RIGI, ELOVL7, EPHB1, F2R, FCHSD2, FLI1, FRZB, GBA3, NOP53, GNG11, GTF2F2, IPO7, ISL2, DELE1, LAG3, LAMP3, LOC100506548, LOC728769, EPB41L4A-AS1, ZFAS1, OAS2, PAK1, PIP5K1B, POLR1D, RBM4, RC3H2, RPL13A, RSAD2, SCAPER, SCYL2, SEMA4D, SIDT1, SNHG1, SNHG7, THG1L, TNFSF10, XRCC4
